# GOBP_POSITIVE_REGULATION_OF_LIPID_CATABOLIC_PROCESS

Organism: Mus musculus
Source: MSigDB 2026.2.Mm, GO biological process

positive regulation of lipid catabolic process

Members (38):
Apoa4, Irs1, Fgf21, Daglb, Adrb3, Irs2, Abcd1, Adipor1, Pnpla2, Pla2g5, Prkcd, Il1b, Enpp7, Cpt1a, Fabp1, Twist1, Abhd5, Adipoq, Apoa5, Plin3, Sctr, Sct, Adora1, Abcd2, Angptl3,
Apoh, Pla2g6, Apoa2, Mtln, Akt2, Acsl5, Prkaca, Plin5, Clstn3, Apoc2, Prkce, Ldlr, Obp2a

Exact source: GO:0050996
